GO term: phenylpyruvate tautomerase activity
Species: Sus scrofa
Database: Gene Ontology annotations
Description: Catalysis of the reaction: keto-phenylpyruvate = enol-phenylpyruvate.
Identifier: GO:0050178
Synonyms: phenylpyruvate keto--enol tautomerase activity; phenylpyruvate keto-enol-isomerase activity; phenylpyruvic keto--enol isomerase activity
Parent terms: is a intramolecular oxidoreductase activity, interconverting keto- and enol-groups
Aspect: molecular function
Evidence codes: IBA biological aspect of ancestor; IEA electronic annotation; ISS sequence or structural similarity

Genes annotated directly (2):
- MIF (macrophage migration inhibitory factor): enables, IEA; ISS; IBA
- DDT (D-dopachrome tautomerase): enables, IBA
